Organism: Homo sapiens
Source: GenCC gene-disease validity submissions

Genes (1):
- C1S (complement C1s): limited (autosomal dominant, Ambry Genetics); strong (autosomal dominant, Genomics England PanelApp); strong (autosomal dominant, Labcorp Genetics (formerly Invitae)) PMID:27745832; limited (autosomal dominant, G2P) PMID:33890303

Disease: Ehlers-Danlos syndrome, periodontal type 2
Identifier: MONDO:0014954
